Organism: Homo sapiens
Source: Harmonizome dataset GeneRIF Biological Term Annotations
Set type: biological term
Association: gene-biological term associations from literature-supported statements describing functions of genes
Measurement: association by literature curation

Genes (12):
- CSNK1A1 (casein kinase 1 alpha 1)
- SERPINE1 (serpin family E member 1)
- SNRPA (small nuclear ribonucleoprotein polypeptide A)
- ISG20 (interferon stimulated exonuclease gene 20)
- FGA (fibrinogen alpha chain)
- DNAJC14 (DnaJ heat shock protein family (Hsp40) member C14)
- SIM1 (SIM bHLH transcription factor 1)
- TRIM56 (tripartite motif containing 56)
- SNCA (synuclein alpha)
- EIF3L (eukaryotic translation initiation factor 3 subunit L)
- IL6ST (interleukin 6 cytokine family signal transducer)
- BCL2 (BCL2 apoptosis regulator)

Gene list: yellow
